# hsa-miR-3654

Organism: Homo sapiens
Source: Harmonizome dataset TargetScan Predicted Nonconserved microRNA Targets
Set type: microRNA
Association: target gene-microRNA associations predicted using nonconserved miRNA seed sequences
Measurement: association by computational motif search

Genes (302):
CNTN5, GSTA4, CDK8, CALCB, D2HGDH, TCHP, ACP1, PIM2, SECISBP2L, TMCO6, GSAP, ITPRIPL2, KYNU, NCBP2, SMIM5, MSH3, UHRF1, CRNN, PRPSAP2, YEATS4, MSI2, DHX36, FBXW11, PSMA5, AMZ1,
RPP30, TAF9B, ERI2, LINC01205, KBTBD6, NIPSNAP2, IL12RB2, ARL8B, HLA-DQA1, TMEM39A, PRH2, ROCK1, PIGT, CDC50A, ACTBL2, CFAP61, TACR1, ERICH4, TNFRSF10D, SCN8A, TMEM200A, SLC41A3, GOLPH3L, CLRN1, ARHGAP20,
TNFAIP8, HS3ST2, ZXDB, ACAP2, NCAPG, PGRMC1, DHCR7, CCDC80, VANGL1, KRABD4, DPH2, KREMEN1, FKBP9, DSG2, CCDC121, ELAC1, ST13, JADE3, MAP4, MYO1B, OLIG2, TRIL, ZNF346, PLA2G12A, ZDHHC12,
NFAT5, WDR27, EXD2, IQSEC1, SLC6A6, AKAP19, HVCN1, CAB39L, CRY2, AACS, STAM2, PSMA8, PXYLP1, SNX10, ZNF572, CADPS2, CNOT6, PRKCA, PTGDR, SCML1, RAB3D, ZHX1, LPCAT4, POM121L12, KCNS2,
TANK, CERS3, IFT22, ANKUB1, PAXBP1, WDR31, KMT5B, ABCG2, NALCN, AQP8, GPR180, TBC1D30, FSIP1, PTK2, USP6NL, ZNF595, PRKAR1A, CCNJL, KNG1, CCDC117, PEF1, C3orf18, KIF1B, ARHGEF26, ZSCAN29,
GFPT2, GSPT2, SRGAP2, DOC2A, KBTBD3, NSA2, TRDMT1, TOR1AIP2, ZNF134, UBQLN1, RBX1, HMMR, GPX6, SLC2A1, MRPS17, UTP18, GET1, NDFIP2, USP53, CFAP65, ZBTB14, RPL28, ARHGEF12, PARP12, WSB2,
GNA13, CACNB2, TNFRSF18, PPID, LRCH3, SSPN, PI4K2A, MMP13, INTS6, ACOT13, SERINC5, CEP57, CYP7B1, TAFA3, HNRNPLL, GRM5, RAB10, MSR1, RFXAP, SMLR1, UTP14A, AGXT2, HCK, LEPR, TBX15,
CASP7, TOMM20L, SARAF, ADHFE1, VPS13B, DNAJC10, KRTAP4-12, H2AZ1, DMXL2, TBC1D20, HIPK3, CCDC86, ZNF154, RNF150, PADI2, VPS35, CRNKL1, TBXT, PDCD2, ADAR, VGLL3, RLIG1, CRIPTO, SERPINE2, ATP9A,
CNIH1, SEPSECS, NCR3LG1, SPATA2, UTP14C, NUDT16, LMNTD1, NEXMIF, TSPAN3, RDH11, PDIK1L, RUFY4, IL36B, AAK1, PIK3CG, ZNF776, TUFM, TSC22D2, EDEM1, NAXD, PPP1R8, FGF14, GPNMB, OR6A2, TRIM44,
CCK, POLR1D, GRIK2, DMD, DNAH11, EFCAB12, THAP6, ZNF623, KLC4, RAB40B, RDH10, YAP1, TBX3, SELENOF, TRIB2, IL17A, RAPGEF5, CAMK2N1, GCN1, NELL1, NODAL, SLC7A2, SYN2, NPAT, SELENOT,
GCSAM, ASB4, LGI1, CRLF3, DCUN1D5, ZSWIM6, C17orf58, COL6A6, ZDHHC2, RTN3, IL2RB, ASF1A, NUP210, UHMK1, AGO1, PHF14, ZNF491, LRRC58, SLC66A3, SERINC1, NBEA, ZNF189, UNG, GNPDA1, SH3TC2,
ZNF263, KCTD2, TP53INP1, RPL15, PLAG1, PRDM10, ZNF317, KCNAB2, RCBTB1, MYO1F, ARID5B, PMP2, OBI1, ARAP2, PDK3, F2RL1, DCANP1, MOXD1, RALGAPA2, WNK2, FRRS1L, TNFSF15, BRD9, ZNF24, ZNF649,
TSFM, MAGIX

Link: http://www.targetscan.org/cgi-bin/targetscan/vert_70/targetscan.cgi?mirg=hsa-miR-3654
